Mre11 complex
Candidozyma auris, Gene Ontology annotations

Trimeric protein complex that possesses endonuclease activity; involved in meiotic recombination, DNA repair and checkpoint signaling. In Saccharomyces cerevisiae, the complex comprises Mre11p, Rad50p, and Xrs2p; complexes identified in other species generally contain proteins orthologous to the Saccharomyces cerevisiae proteins.

Identifier: GO:0030870
Synonyms: MRN complex; MRX complex; Rad50 complex; RAD50-MRE11-NBN complex; Rad50-Rad32-Nbs1 complex; RMX complex
Parent terms: is a nuclear protein-containing complex
Aspect: cellular component
Evidence codes: IEA electronic annotation

Genes annotated directly (1):
- CJI97_004230: part of, IEA
